regulation of cytolysis
Homo sapiens, Harmonizome dataset GO Biological Process Annotations 2015

Any process that modulates the frequency, rate or extent of the rupture of cell membranes and the loss of cytoplasm. (Gene Ontology, GO_0042268)

Link: http://amigo.geneontology.org/amigo/term/GO:0042268
Set type: biological process

Genes (8):
- BAD (BCL2 associated agonist of cell death)
- CSF2 (colony stimulating factor 2)
- GPLD1 (glycosylphosphatidylinositol specific phospholipase D1)
- LILRB1 (leukocyte immunoglobulin like receptor B1)
- P2RX7 (purinergic receptor P2X 7)
- PAX2 (paired box 2)
- PF4 (platelet factor 4)
- RRAGA (Ras related GTP binding A)
